Organism: Homo sapiens
Source: Rat Genome Database disease ontology annotations
Evidence codes: IAGP association of genotype and phenotype

Genes annotated directly (3):
- AGTPBP1 (ATP/GTP binding carboxypeptidase 1): IAGP from ClinVar PMID:25741868
- BRAT1 (BRCA1 associated ATM activator 1): IAGP from ClinVar; IAGP from OMIM; IAGP from ClinVar PMID:16452482; 4 more
- ELAC2 (elaC ribonuclease Z 2): IAGP from ClinVar PMID:28492532

Disease: NEURODEVELOPMENTAL DISORDER WITH CEREBELLAR ATROPHY AND WITH OR WITHOUT SEIZURES
Identifier: DOID:9009220
Synonyms: NEDCAS
Parent terms: is a epilepsy; is a Neurodevelopmental Disorders; is a primary cerebellar degeneration
